Organism: Drosophila melanogaster
Source: Gene Ontology annotations
Aspect: biological process
Evidence codes: IMP mutant phenotype

Genes annotated directly (1):
- sn (singed): involved in, IMP PMID:15226373

GO term: microvillar actin bundle assembly
Assembly of the parallel bundle of actin filaments at the core of a microvillus.
Identifier: GO:0030034
Parent terms: is a parallel actin filament bundle assembly; part of microvillus assembly
